# Chronic Tubulointerstitial Nephropathy

Organism: Mus musculus
Source: Rat Genome Database disease ontology annotations
Evidence codes: IMP mutant phenotype; ISO sequence orthology

Genes annotated directly (4):
- Ccl2 (C-C motif chemokine ligand 2): ISO PMID:10844611; ISO PMID:11135063
- Edn1 (endothelin 1): ISO PMID:9893116
- Nfe2l2 (nuclear factor, erythroid derived 2, like 2): ISO PMID:23512109
- Hmox1 (heme oxygenase 1): IMP PMID:11135063

Identifier: DOID:9001614
Synonyms: tubulointerstitial nephropathy
Parent terms: is a interstitial nephritis
